Organism: Mus musculus
Source: miEAA, miRWalk GO mature

microRNAs (2):
- mmu-miR-155-5p
- mmu-miR-466h-5p

microRNA set: GO0045621 positive regulation of lymphocyte differentiation
